Organism: Homo sapiens
Source: DISEASES (Jensen lab), knowledge channel; confidence from 1 to 5

Genes annotated directly (1):
- FOXP3 (forkhead box P3): confidence 5, MedlinePlus

Term: immune dysregulation-polyendocrinopathy-enteropathy-X-linked syndrome
An autoimmune disease that is characterized by onset in infancy of refractory diarrhea, endocrinopathies, type 1 diabetes mellitus, and dermatitis that has material basis in X-linked recessive mutation in the forkhead box P3 (FOXP3) gene on chromosome Xp11.
Identifier: DOID:0090110
Synonyms: autoimmune enteropathy type 1; autoimmunity-immunodeficiency syndrome, X-linked; Diabetes Mellitus, Congenital Insulin-Dependent, with Fatal Secretory Diarrhea; Diarrhea, Polyendocrinopathy, Fatal Infection Syndrome, X-Linked; DMSD; Enteropathy, Autoimmune, with Hemolytic Anemia and Polyendocrinopathy
Parent terms: is a secretory diarrhea; is a X-linked recessive disease; is a syndrome; is a autoimmune disease; is a type 1 diabetes mellitus
